PRAZOSIN
Homo sapiens, Harmonizome dataset DGIdb Drug Targets 2026

A member of the class of piperazines that is piperazine substituted by a furan-2-ylcarbonyl group and a 4-amino-6,7-dimethoxyquinazolin-2-yl group at positions 1 and 4 respectively. (Chemical Entities of Biological Interest Ontology, CHEBI_8364)

Link: https://dgidb.org/results?searchType=drug&searchTerms=PRAZOSIN
Set type: drug
Association: protein-drug associations by data aggregation and curation
Measurement: association by data aggregation

Genes (12):
ADRA1D MAPK8 NOS1 ADRA1B ABCG2 ADRA1A ADRA2B ADRA2A ADRA2C HSD17B10 CYP3A4 AR
